Organism: Rattus norvegicus
Source: miEAA, MNDR precursor

microRNAs (1):
- rno-mir-34a

microRNA set: Left ventricular hypertrophy
